Organism: Caenorhabditis elegans
Source: Alliance of Genome Resources disease annotations
Evidence codes: IEA electronic annotation

Associated genes (1):
- apr-1 (Adenomatous polyposis coli protein;Adenomatous polyposis coli protein-related protein 1): implicated via orthology, IEA based on Apc (Dme), Apc2 (Dme)

Disease: gastrointestinal adenoma
Identifier: DOID:4147
Synonyms: GI adenoma
Parent terms: is a gastrointestinal system benign neoplasm; is a adenoma
